Organism: Homo sapiens
Source: Enrichr library DisGeNET
Set type: genes associated with a disease
Resource: https://www.disgenet.org

Genes (54):
GDF6, POMGNT1, RAX, ASXL1, LARGE1, TCOF1, HCCS, RXYLT1, SEMA3E, PAX6, PORCN, TCTN2, ALDH1A3, FKRP, RARB, RBP4, POMT1, NDP, TFAP2A, SOX2, BCOR, FRAS1, COX7B, POMK, GLI2,
CRPPA, BMP4, SKI, AVP, HSP90AA1, FREM1, DAG1, SIX6, FREM2, CHD7, STRA6, SMCHD1, SMOC1, NDUFB11, FKTN, VSX2, GRIP1, OTX2, NAA10, VAX2, POMGNT2, IGF1, VAX1, TMX3, B3GALNT2,
SLC39A4, B4GAT1, COL4A1, POMT2

Set: Anophthalmos
